neurodevelopmental disorder with speech delay and behavioral abnormalities
Homo sapiens, Alliance of Genome Resources disease annotations

An autosomal dominant intellectual developmental disorder characterized by delayed motor, speech, and/or cognitive development beginning in infancy or early childhood and behavioral abnormalities that has material basis in heterozygous mutation in the UBR5 gene on chromosome 8q22.

Identifier: DOID:0070710
Synonyms: NEDSBH
Parent terms: is a autosomal dominant intellectual developmental disorder
Evidence codes: IAGP association of genotype and phenotype

Associated genes (1):
- UBR5 (ubiquitin protein ligase E3 component n-recognin 5): implicated, IAGP
